Organism: Danio rerio
Source: Alliance of Genome Resources curated wild-type expression
Aspect: zebrafish anatomy

Genes expressed here (156):
- stmn4 (stathmin-like 4): (Segmentation:1-4 somites, RNA in situ) PMID:27819330
- cnp (2',3'-cyclic nucleotide 3' phosphodiesterase): (Segmentation:1-4 somites, RNA in situ); (Segmentation:5-9 somites, RNA in situ); 1 more
- sb:cb846: (Segmentation:5-9 somites, RNA in situ); (Segmentation:1-4 somites, RNA in situ); 1 more
- auts2b: (Segmentation:1-4 somites, RNA in situ) PMID:28626003
- hif1an: (Segmentation:1-4 somites, RNA in situ); (Segmentation:5-9 somites, RNA in situ); 1 more
- nr2f1a: (Segmentation:5-9 somites, RNA in situ); (Segmentation:10-13 somites, RNA in situ); 2 more
- eif4ebp3l (eukaryotic translation initiation factor 4E binding protein 3, like): (Segmentation:1-4 somites, RNA in situ); (Segmentation:5-9 somites, RNA in situ); 1 more
- mab21l1: (Segmentation:1-4 somites, RNA in situ) PMID:21360786
- zfhx4: (Segmentation:10-13 somites, RNA in situ); (Segmentation:1-4 somites, RNA in situ); 1 more
- irx1b: (Segmentation:1-4 somites, RNA in situ) PMID:16217788
- her4.1: (Gastrula:Bud, RNA in situ) PMID:40228713
- sfrp5 (secreted frizzled-related protein 5): (Segmentation:1-4 somites, RNA in situ) PMID:16504595
- lima1a: (Segmentation:1-4 somites, RNA in situ); (Segmentation:5-9 somites, RNA in situ); 1 more
- sox9a: (Segmentation:1-4 somites, RNA in situ) PMID:19132125
- ldlrap1a: (Segmentation:1-4 somites, RNA in situ); (Segmentation:10-13 somites, RNA in situ); 1 more
- nherf1a: (Segmentation:1-4 somites, RNA in situ); (Segmentation:10-13 somites, RNA in situ); 1 more
- pax2a: (Segmentation:1-4 somites, immunohistochemistry) PMID:1361000; (Gastrula:Bud, RNA in situ) PMID:30777146; 10 more
- axin2: (Segmentation:10-13 somites, RNA in situ); (Segmentation:1-4 somites, RNA in situ); 1 more
- slc12a4: (Segmentation:10-13 somites, RNA in situ); (Segmentation:1-4 somites, RNA in situ); 1 more
- id2a: (Segmentation:5-9 somites, RNA in situ); (Segmentation:1-4 somites, RNA in situ); 1 more
- pou3f2b (POU class 3 homeobox 2b): (Segmentation:1-4 somites, RNA in situ); (Segmentation:5-9 somites, RNA in situ); 1 more
- wnt3a: (Segmentation:1-4 somites, RNA in situ) PMID:19452545; (Segmentation:1-4 somites, RNA in situ) PMID:15147762
- epha4a: (Segmentation:1-4 somites, RNA in situ); (Segmentation:5-9 somites, RNA in situ); 1 more
- fnbp1l: (Segmentation:1-4 somites, RNA in situ); (Segmentation:10-13 somites, RNA in situ); 1 more
- gpt2: (Segmentation:10-13 somites, RNA in situ); (Segmentation:5-9 somites, RNA in situ); 1 more
- her4.5: (Segmentation:10-13 somites, RNA in situ); (Segmentation:1-4 somites, RNA in situ); 1 more
- im:7137339: (Segmentation:1-4 somites, RNA in situ); (Segmentation:5-9 somites, RNA in situ); 1 more
- sox3: (Segmentation:10-13 somites, RNA in situ); (Segmentation:5-9 somites, RNA in situ); 2 more
- nr2f6b: (Segmentation:1-4 somites, RNA in situ); (Segmentation:5-9 somites, RNA in situ); 1 more
- zbtb16a: (Segmentation:1-4 somites, RNA in situ) PMID:20080956
- lhx1b: (Gastrula:Bud, RNA in situ) PMID:9264264
- ebf2: (Segmentation:1-4 somites, RNA in situ) PMID:9784615
- znf703: (Segmentation:5-9 somites, RNA in situ); (Segmentation:1-4 somites, RNA in situ); 1 more
- foxb1a: (Gastrula:Bud, RNA in situ) PMID:9683740; (Segmentation:5-9 somites, RNA in situ); 2 more
- sox9b: (Segmentation:1-4 somites, RNA in situ) PMID:19132125
- fbrsl1: (Segmentation:1-4 somites, RNA in situ) PMID:28626003
- hspd1 (heat shock protein family D (Hsp60) member 1): (Segmentation:5-9 somites, RNA in situ); (Segmentation:10-13 somites, RNA in situ); 1 more
- rgcc: (Segmentation:1-4 somites, RNA in situ); (Segmentation:5-9 somites, RNA in situ); 1 more
- wls: (Segmentation:10-13 somites, RNA in situ); (Segmentation:1-4 somites, RNA in situ); 1 more
- vim: (Segmentation:1-4 somites, RNA in situ) PMID:9860133
- tacc2: (Segmentation:1-4 somites, RNA in situ); (Segmentation:5-9 somites, RNA in situ); 1 more
- mdkb: (Segmentation:10-13 somites, RNA in situ); (Segmentation:1-4 somites, RNA in situ); 1 more
- ephb4b: (Segmentation:1-4 somites, RNA in situ); (Segmentation:10-13 somites, RNA in situ); 1 more
- adamts18 (ADAM metallopeptidase with thrombospondin type 1 motif, 18): (Segmentation:10-13 somites, RNA in situ); (Segmentation:5-9 somites, RNA in situ); 1 more
- neurog1: (Gastrula:Bud, RNA in situ) PMID:40228713; (Gastrula:Bud, RNA in situ) PMID:9733104; 5 more
- elavl3: (Segmentation:1-4 somites, RNA in situ) PMID:16487754
- efna5b: (Segmentation:5-9 somites, RNA in situ); (Segmentation:1-4 somites, RNA in situ); 1 more
- sfrp1a: (Segmentation:1-4 somites, RNA in situ) PMID:16504595
- hes1: (Segmentation:10-13 somites, RNA in situ); (Segmentation:5-9 somites, RNA in situ); 2 more
- dbx1a: (Segmentation:1-4 somites, RNA in situ) PMID:7907015
- cxcr4b: (Segmentation:1-4 somites, RNA in situ) PMID:11731248; (Segmentation:1-4 somites, RNA in situ); 2 more
- dact1 (dishevelled binding antagonist of beta catenin 1): (Segmentation:1-4 somites, RNA in situ) PMID:39570288
- dmbx1a: (Segmentation:1-4 somites, RNA in situ) PMID:18446220
- calm1a: (Segmentation:1-4 somites, RNA in situ); (Segmentation:5-9 somites, RNA in situ); 1 more
- uacab: (Segmentation:5-9 somites, RNA in situ); (Segmentation:10-13 somites, RNA in situ); 1 more
- mbd3b: (Segmentation:5-9 somites, RNA in situ); (Segmentation:10-13 somites, RNA in situ); 1 more
- dmbx1b: (Segmentation:10-13 somites, RNA in situ); (Segmentation:1-4 somites, RNA in situ); 1 more
- mych: (Segmentation:1-4 somites, RNA in situ) PMID:18446220
- im:7142667: (Segmentation:5-9 somites, RNA in situ); (Segmentation:1-4 somites, RNA in situ); 1 more
- nrp2b: (Segmentation:5-9 somites, RNA in situ); (Segmentation:1-4 somites, RNA in situ); 1 more
- pcdh18a: (Segmentation:1-4 somites, RNA in situ) PMID:18468594; (Segmentation:5-9 somites, RNA in situ) PMID:18468594; 2 more
- pax3a: (Segmentation:1-4 somites, RNA in situ) PMID:18417109
- plekhg4: (Segmentation:5-9 somites, RNA in situ); (Segmentation:1-4 somites, RNA in situ); 1 more
- efna5a: (Segmentation:1-4 somites, RNA in situ); (Segmentation:10-13 somites, RNA in situ); 1 more
- stra6: (Segmentation:10-13 somites, RNA in situ); (Segmentation:1-4 somites, RNA in situ); 1 more
- meis1b: (Segmentation:10-13 somites, RNA in situ); (Segmentation:5-9 somites, RNA in situ); 3 more
- chrd: (Segmentation:1-4 somites, RNA in situ) PMID:9441687; (Segmentation:1-4 somites, RNA in situ) PMID:11291860
- dla: (Segmentation:10-13 somites, RNA in situ); (Segmentation:1-4 somites, RNA in situ); 3 more
- tcf7l1a (transcription factor 7 like 1a): (Segmentation:5-9 somites, RNA in situ); (Segmentation:10-13 somites, RNA in situ); 1 more
- hs6st3b: (Segmentation:1-4 somites, RNA in situ) PMID:17075883
- greb1: (Segmentation:5-9 somites, RNA in situ); (Segmentation:10-13 somites, RNA in situ); 1 more
- st8sia2: (Segmentation:10-13 somites, RNA in situ); (Segmentation:1-4 somites, RNA in situ); 1 more
- her4.2 (hairy-related 4, tandem duplicate 2): (Segmentation:10-13 somites, RNA in situ); (Segmentation:5-9 somites, RNA in situ); 1 more
- sox2 (SRY-box transcription factor 2): (Segmentation:1-4 somites, RNA in situ); (Segmentation:5-9 somites, RNA in situ); 1 more
- zic3: (Segmentation:1-4 somites, RNA in situ); (Segmentation:5-9 somites, RNA in situ); 1 more
- prdm12b: (Segmentation:10-13 somites, RNA in situ); (Gastrula:Bud, RNA in situ) PMID:24631215; 2 more
- irx1a: (Segmentation:1-4 somites, RNA in situ) PMID:16217788
- gars1: (Segmentation:1-4 somites, RNA in situ); (Segmentation:10-13 somites, RNA in situ); 1 more
- sema6d: (Segmentation:10-13 somites, RNA in situ); (Segmentation:1-4 somites, RNA in situ); 1 more
- rassf8b: (Segmentation:10-13 somites, RNA in situ); (Segmentation:5-9 somites, RNA in situ); 1 more
- col18a1a: (Segmentation:1-4 somites, RNA in situ); (Segmentation:5-9 somites, RNA in situ); 1 more
- sox21a: (Segmentation:5-9 somites, RNA in situ); (Segmentation:1-4 somites, RNA in situ); 1 more
- setd6: (Segmentation:10-13 somites, RNA in situ); (Segmentation:1-4 somites, RNA in situ); 1 more
- ephb3a: (Segmentation:1-4 somites, RNA in situ); (Segmentation:10-13 somites, RNA in situ); 1 more
- pou5f3: (Segmentation:10-13 somites, RNA in situ); (Segmentation:1-4 somites, RNA in situ); 1 more
- msx1a: (Segmentation:5-9 somites, RNA in situ); (Segmentation:10-13 somites, RNA in situ); 1 more
- ptgdsb.2 (prostaglandin D2 synthase b, tandem duplicate 2): (Segmentation:5-9 somites, RNA in situ); (Segmentation:10-13 somites, RNA in situ); 1 more
- znf503: (Segmentation:1-4 somites, RNA in situ); (Segmentation:10-13 somites, RNA in situ); 1 more
- gfap (glial fibrillary acidic protein): (Segmentation:1-4 somites, RNA in situ); (Segmentation:5-9 somites, RNA in situ); 1 more
- en2a: (Segmentation:1-4 somites, RNA in situ) PMID:19258008; (Segmentation:1-4 somites, RNA in situ) PMID:17127102
- her5: (Segmentation:1-4 somites, RNA in situ) PMID:28756106; (Segmentation:1-4 somites, RNA in situ) PMID:21586122; 1 more
- alpl: (Segmentation:1-4 somites, RNA in situ); (Segmentation:10-13 somites, RNA in situ); 1 more
- nkx2.2a: (Segmentation:1-4 somites, RNA in situ); (Segmentation:5-9 somites, RNA in situ); 1 more
- fsta: (Segmentation:5-9 somites, RNA in situ); (Segmentation:10-13 somites, RNA in situ); 1 more
- zic2a: (Segmentation:10-13 somites, RNA in situ); (Segmentation:5-9 somites, RNA in situ); 2 more
- sb:cb571 (sb:cb571): (Segmentation:10-13 somites, RNA in situ); (Segmentation:1-4 somites, RNA in situ); 1 more
- prickle2b: (Segmentation:1-4 somites, RNA in situ); (Segmentation:10-13 somites, RNA in situ); 1 more
- skida1: (Segmentation:10-13 somites, RNA in situ); (Segmentation:5-9 somites, RNA in situ); 1 more
- cdc25b: (Segmentation:5-9 somites, RNA in situ); (Segmentation:10-13 somites, RNA in situ); 1 more
- sb:cb793: (Segmentation:1-4 somites, RNA in situ); (Segmentation:5-9 somites, RNA in situ); 1 more
- hes3: (Segmentation:1-4 somites, RNA in situ) PMID:15169758; (Segmentation:1-4 somites, RNA in situ) PMID:21586122
- irx4a: (Segmentation:1-4 somites, RNA in situ) PMID:16217788
- slc2a8: (Segmentation:5-9 somites, RNA in situ); (Segmentation:1-4 somites, RNA in situ); 1 more
- meis2b: (Segmentation:1-4 somites, RNA in situ); (Segmentation:5-9 somites, RNA in situ); 1 more
- sall4: (Segmentation:10-13 somites, RNA in situ); (Segmentation:5-9 somites, RNA in situ); 1 more
- vox: (Segmentation:5-9 somites, RNA in situ); (Segmentation:1-4 somites, RNA in situ); 1 more
- her8a: (Segmentation:10-13 somites, RNA in situ); (Segmentation:1-4 somites, RNA in situ) PMID:21586122; 5 more
- ier5l: (Segmentation:1-4 somites, RNA in situ); (Segmentation:10-13 somites, RNA in situ); 1 more
- slc25a12: (Segmentation:10-13 somites, RNA in situ); (Segmentation:1-4 somites, RNA in situ); 1 more
- ralbp1: (Segmentation:5-9 somites, RNA in situ); (Segmentation:10-13 somites, RNA in situ); 1 more
- otx2a: (Segmentation:1-4 somites, RNA in situ); (Segmentation:1-4 somites, RNA in situ) PMID:8619954; 2 more
- zic1: (Segmentation:10-13 somites, RNA in situ); (Segmentation:5-9 somites, RNA in situ); 1 more
- otx2b (orthodenticle homeobox 2b): (Gastrula:Bud, RNA in situ) PMID:28756106; (Gastrula:Bud, RNA in situ) PMID:19152797; 5 more
- bckdk: (Segmentation:5-9 somites, RNA in situ); (Segmentation:1-4 somites, RNA in situ); 1 more
- mab21l2: (Segmentation:5-9 somites, RNA in situ); (Segmentation:1-4 somites, RNA in situ) PMID:18446220; 3 more
- insm1b: (Segmentation:1-4 somites, RNA in situ) PMID:16487754
- cyp26a1: (Segmentation:10-13 somites, RNA in situ); (Segmentation:5-9 somites, RNA in situ); 1 more
- fscn1a: (Segmentation:1-4 somites, RNA in situ); (Segmentation:10-13 somites, RNA in situ); 1 more
- bicra: (Segmentation:5-9 somites, RNA in situ); (Segmentation:1-4 somites, RNA in situ); 1 more
- irf2bp2a: (Segmentation:10-13 somites, RNA in situ); (Segmentation:5-9 somites, RNA in situ); 1 more
- irx7: (Segmentation:1-4 somites, RNA in situ); (Segmentation:1-4 somites, RNA in situ) PMID:16217788; 3 more
- gli2a: (Segmentation:1-4 somites, RNA in situ) PMID:15614761
- nr2f1b: (Segmentation:1-4 somites, RNA in situ); (Segmentation:10-13 somites, RNA in situ); 1 more
- emilin1a: (Segmentation:10-13 somites, RNA in situ); (Segmentation:1-4 somites, RNA in situ); 1 more
- pmpca: (Segmentation:10-13 somites, RNA in situ); (Segmentation:5-9 somites, RNA in situ); 1 more
- kyat3.2 (kynurenine aminotransferase 3, tandem duplicate 2): (Segmentation:5-9 somites, RNA in situ); (Segmentation:1-4 somites, RNA in situ); 1 more
- sipa1l1 (signal-induced proliferation-associated 1 like 1): (Segmentation:5-9 somites, RNA in situ); (Segmentation:1-4 somites, RNA in situ); 1 more
- irx3a: (Segmentation:5-9 somites, RNA in situ); (Segmentation:1-4 somites, RNA in situ); 2 more
- irx5a: (Segmentation:1-4 somites, RNA in situ) PMID:16217788
- zic4: (Segmentation:1-4 somites, RNA in situ); (Segmentation:5-9 somites, RNA in situ); 1 more
- ephb4a: (Segmentation:1-4 somites, RNA in situ); (Segmentation:5-9 somites, RNA in situ); 1 more
- tpbg1b: (Segmentation:1-4 somites, RNA in situ); (Segmentation:10-13 somites, RNA in situ); 1 more
- auts2a: (Segmentation:1-4 somites, RNA in situ) PMID:28626003
- irx3b: (Segmentation:1-4 somites, RNA in situ) PMID:16217788
- nr2f2: (Segmentation:1-4 somites, RNA in situ); (Segmentation:10-13 somites, RNA in situ); 1 more
- jag2b: (Segmentation:1-4 somites, RNA in situ) PMID:15830385; (Segmentation:1-4 somites, RNA in situ); 2 more
- mn1b: (Segmentation:1-4 somites, RNA in situ); (Segmentation:5-9 somites, RNA in situ); 1 more
- lrrtm1: (Segmentation:10-13 somites, RNA in situ); (Segmentation:5-9 somites, RNA in situ); 1 more
- chst15a: (Segmentation:1-4 somites, RNA in situ) PMID:25793894
- im:7159260: (Segmentation:1-4 somites, RNA in situ); (Segmentation:10-13 somites, RNA in situ); 1 more
- rnd3a: (Segmentation:10-13 somites, RNA in situ); (Segmentation:5-9 somites, RNA in situ); 1 more
- rgmd (RGM domain family, member D): (Segmentation:10-13 somites, RNA in situ); (Segmentation:1-4 somites, RNA in situ); 1 more
- si:ch211-170d8.2: (Segmentation:1-4 somites, RNA in situ); (Segmentation:5-9 somites, RNA in situ); 1 more
- zbtb16b: (Segmentation:1-4 somites, RNA in situ) PMID:20080956
- sb:cb592: (Segmentation:1-4 somites, RNA in situ); (Segmentation:5-9 somites, RNA in situ); 1 more
- shisa2a (shisa family member 2a): (Segmentation:10-13 somites, RNA in situ); (Segmentation:5-9 somites, RNA in situ); 1 more
- wnk1b: (Segmentation:5-9 somites, RNA in situ); (Segmentation:10-13 somites, RNA in situ); 1 more
- rhbdl3: (Segmentation:10-13 somites, RNA in situ); (Segmentation:1-4 somites, RNA in situ); 1 more
- wnt1 (wingless-type MMTV integration site family, member 1): (Segmentation:1-4 somites, RNA in situ) PMID:16959235; (Segmentation:1-4 somites, RNA in situ) PMID:17164418; 3 more
- nr2f5: (Segmentation:1-4 somites, RNA in situ) PMID:22836912
- sp8b: (Segmentation:5-9 somites, RNA in situ); (Segmentation:10-13 somites, RNA in situ); 1 more
- sox11a: (Segmentation:1-4 somites, RNA in situ); (Segmentation:10-13 somites, RNA in situ); 1 more
- sb:eu956: (Segmentation:10-13 somites, RNA in situ); (Segmentation:5-9 somites, RNA in situ); 1 more
- ackr3b: (Segmentation:10-13 somites, RNA in situ); (Segmentation:5-9 somites, RNA in situ); 1 more
- otx1: (Segmentation:10-13 somites, RNA in situ); (Gastrula:Bud, RNA in situ) PMID:7893604; 5 more
- sb:eu383: (Segmentation:1-4 somites, RNA in situ); (Segmentation:10-13 somites, RNA in situ); 1 more

Structure: midbrain neural keel
Portion of  neural keel that gives rise to the midbrain neural rod.
Identifier: ZFA:0007025
Parent terms: is a anatomical entity; is a portion of tissue; part of anterior neural keel
